RXRA (retinoid X receptor alpha) (part 6 of 8)
Homo sapiens, UniBind robust binding sites

Method: ChIP-seq peaks with a well-placed motif match, within 1000 bases of a transcription start site; from most of the collection's experiments

Genes with a site, most supported first, continued:
SLC40A1, ANKAR, OSGEPL1, OSGEPL1-AS1, PMS1, ORMDL1, MFSD6, NAB1, AC006460.2, AC006460.1, ENSG00000288900, ENSG00000213946, ENSG00000226242, CCDC150, ENSG00000282836, ANKRD44, MARS2, ENSG00000244301, ENSG00000290905, NIF3L1, PPIL3, MPP4, SUMO1, ICA1L, AC008269.1,
KANSL1L, AC006994.2, ACADL, ENSG00000288732, ENSG00000289002, AC092844.1, FN1, ENSG00000230695, LOC102724849, MREG, LOC107985984, SMARCAL1, ENSG00000235042, AC073321.1, ARPC2, GPBAR1, SLC23A3, ENSG00000280537, ANKZF1, ATG9A, MIR153-1, SPEG, EPHA4, AC079834.2, KCNE4,
SERPINE2, AC064853.1, SCYGR4, RNA5SP121, LINC01807, ENSG00000279964, ITM2C, RNU1-93P, NUCLEOLIN, ENSG00000289018, AC013726.1, UGT1A11P, UGT1A9, UGT1A6, UGT1A5, UGT1A4, UGT1A3, ENSG00000248114, ENSG00000248705, SPP2, ENSG00000279218, ARL4C, ACKR3, COL6A3, UBE2F-SCLY,
ESPNL, MIR4269, CAPN10, CAPN10-DT, MAB21L4, PPP1R7, PASK, LOC124905349, PSMF1, AL110114.1, FKBP1A, ENSG00000274322, MIR6869, SIRPB2, SIRPB1, ENSG00000260861, AL117335.1, SIRPA, PTPRA, GNRH2, OXT, DNAAF9, SIGLEC1, SPEF1, RNF24,
RASSF2, AL121890.3, LINC00654, AL118505.1, FERMT1, AL080248.1, HAO1, BTBD3, AL136460.1, SPTLC3, AL050320.1, RPS10P2, SNRPB2, AL034428.1, SNX5, MGME1, SEC23B, DTD1, LINC00652, LCDR, RIN2, AL121761.1, NAA20, CFAP61, CRNKL1,
RALGAPA2, KIZ, ENSG00000279082, FOXA2, CD93, LINC03125, ENSG00000234832, CST3, LOC124904965, ENSG00000286117, CST5, PYGB, NINL, MCTS2, RNA5SP481, HCK, RNA5SP482, POFUT1, PLAGL2, BPIFB4, SNTA1, ZNF341, LOC124904890, RALY, RALY-AS1,
AL031668.1, AL356652.1, ENSG00000230155, PHF20, NORAD, DLGAP4-AS1, MTCL2, AL109614.1, KIAA1755, ENSG00000285144, LOC149684, LBP, ENSG00000235408, RALGAPB, ENSG00000229976, PLCG1, PLCG1-AS1, ENSG00000277611, Z98752.1, TOX2, FITM2, HNF4A-AS1, YWHAB, AL008725.1, PABPC1L,
SLPI, DBNDD2, PIGT, WFDC2, PCIF1, MMP9, CD40, AL133520.1, SLC2A10, SULF2, AL357558.3, AL133342.1, SNAP23P1, STAU1, DDX27, B4GALT5, PEDS1-UBE2V1, PEDS1, LINC01271, PTPN1, AL133230.1, ADNP-AS1, TSHZ2, ENSG00000197670, ENSG00000236352,
BCAS1, PHACTR3, SYCP2, CDH26, ENSG00000176659, LOC105372705, LINC00659, AL117379.1, YTHDF1, BIRC7, NKAIN4, ARFGAP1, PPDPF, HELZ2, STMN3, SLC2A4RG, DNAJC5, SAMD10, PRPF6, C20orf204, RGS19, LOC102724023, ENSG00000288536, AP001172.2, BTG3,
LINC01687, AP000477.2, MIR155HG, APP-DT, LINC00161, RWDD2B, MAP3K7CL, LINC00189, TIAM1-AS1, LOC124900469, MIS18A, EVA1C, IFNGR2, ENSG00000289939, SLC5A3, MRPS6, ENSG00000272657, LINC00310, LINC00160, LINC01426, ENSG00000234703, CBR1, ENSG00000289001, TTC3, PIGP,
DSCR9, DYRK1A, AP001437.1, AP001437.2, ENSG00000231231, ENSG00000235888, PSMG1, B3GALT5, AF064860.1, ENSG00000184012, AP001610.3, RIPK4, ENSG00000289513, PRDM15, UMODL1-AS1, PDE9A, AP001053.1, RNU6-859P, LOC124905068, UBE2G2, ENSG00000236519, PTTG1IP, ITGB2-AS1, ADARB1, COL6A1,
AP001476.1, AP001476.2, LSS, MCM3AP-AS1, MCM3AP, YBEY, PCNT, IL17RA, RPL31P62, ENSG00000231004, RN7SL843P, MIR3198-1, TUBA8, MIR185, SNORA77B, LINC00896, KLHL22, TMEM191A, ENSG00000284060, ENSG00000284130, MIR301B, ENSG00000289564, ENSG00000224086, ENSG00000253242, ENSG00000275361,
IGLV3-19, GNAZ, BCR, BCRP8, ZNF70, BCRP3, ENSG00000284233, ENSG00000237601, AL022323.3, SRRD, ENSG00000226912, ENSG00000289489, MIR3199-1, ENSG00000276675, TTC28, MTMR3, AC003681.1, HORMAD2, HORMAD2-AS1, OSM, ENSG00000289888, RNF215, RNU6-564P, AC004832.4, AC004832.5,
SEC14L3, GAL3ST1, PES1, DUSP18, MORC2-AS1, MORC2, TUG1, ENSG00000214125, PIK3IP1, ENSG00000228839, PATZ1, EIF4ENIF1, AL096701.4, YWHAH, YWHAH-AS1, RTCB, TIMP3, LARGE1, TOM1, AL008635.1, Z82217.1, APOL3, ENSG00000288778, MIR6819, TXN2,
NCF4, CSF2RB, ENSG00000287236, ENSG00000201078, ENSG00000235237, RAC2, LOC100506271, PICK1, NPTXR, APOBEC3D, APOBEC3F, PDGFB, SNORD83B, SYNGR1, ADSL, ENSG00000284431, EP300, EP300-AS1, ENSG00000235513, DESI1, XRCC6, PHETA2, CYP2D6, LOC105377203, CYP2D8P,
NFAM1, LINC01639, EFCAB6, EFCAB6-DT, PARVG, SIRAL2, SMC1B, RIBC2, ENSG00000231711, MIR3619, PPARA, FP325332.1, CDPF1, ENSG00000289858, TRMU, ENSG00000278881, ALG12, CRELD2, AL022328.3, AL022328.1, ENSG00000273137, MAPK12, PLXNB2, ENSG00000273272, ENSG00000289947,
CRBN, ENSG00000144455, ARL8B, SSUH2, SRGAP3, SRGAP3-AS4, OGG1, TTLL3, RPUSD3, IL17RE, PRRT3-AS1, CIDECP1, IRAK2, GHRL, SEC13, ATG7, FBLN2, SLC6A6, ENSG00000235629, SH3BP5, EAF1, COLQ, AC090945.1, MIR563, AC090953.2,
TBC1D5, LOC105376975, SATB1, ENSG00000228956, ENSG00000289130, SLC4A7, EOMES, RBMS3, RBMS3-AS3, OSBPL10, ZNF860, CRTAP, CLASP2, STAC, DCLK3, RNU6-1301P, ENSG00000224080, RNU7-73P, ITGA9-AS1, VILL, PLCD1, ACAA1, MYD88, EXOG, GORASP1,
TTC21A, ENSG00000284669, LOC105377035, AC092053.6, RPSA, ZNF620, ENSG00000252409, AC099329.1, ANO10, ZNF445, ZNF35, TMEM42, MIR564, ENSG00000252410, LIMD1, CCR1, RTP3, LRRC2, CRIPTO, ALS2CL, SNORD13P3, PTPN23, PTPN23-DT, CAMP, COL7A1,
CELSR3, P4HTM, LOC124909376, USP19, MIR5193, RBM6, RBM5, U73169.1, ENSG00000232352, HYAL3, NAA80, HYAL1, ENSG00000235058, GPR62, ABHD14A-ACY1, ABHD14A, ENSG00000285685, POC1A, AC097637.3, NISCH, STAB1, NT5DC2, ITIH4, ACTR8, TASOR,
DNASE1L3, PTPRG, FEZF2, THOC7, PRICKLE2, MAGI1-IT1, TMF1, FRMD4B, RN7SL418P, AC112219.2, MTCO3P47, MIR3923, ENSG00000243694, CHMP2B, ZNF654, LOC128031834, CRYBG3, ENSG00000282527, AC026100.1, AC021660.4, ENSG00000184220, FILIP1L, TBC1D23, AC129803.1, ABI3BP,
PCNP, AC020651.2, ENSG00000239828, IFT57, MYH15, C3orf85, DPPA4, ENSG00000289358, ENSG00000242242, PLCXD2, ABHD10, GCSAM, TBILA, SLC35A5, ATG3, ZDHHC23, AC128687.2, ZBTB20-AS5, ZBTB20-AS3, LOC124909412, ARHGAP31, CD80, PLA1A, NR1I2, GPR156,
HGD, STXBP5L, AC072026.2, POLQ, FBXO40, CD86, SEMA5B, PDIA5, ADCY5, HEG1, DAGARR, ENSG00000229048, AC092902.2, ALG1L1P, SLC41A3-AS1, AC063919.1, KLF15, LOC124906280, CHCHD6, MCM2, MGLL, RNU2-37P, RUVBL1-AS1, GATA2, ENSG00000244300,
LOC124900558, RAB43, H1-10, ENSG00000206417, FAM86HP, ATP2C1, ASTE1, NEK11, CPNE4, ACP3, SRPRB, AC080128.2, ENSG00000214289, LOC102724019, PCCB, SLC35G2, ARMC8, MRAS, ESYT3, ENSG00000242244, RBP1, SLC25A36, ENSG00000249540, TFDP2, HLMR1,
PAQR9, PLOD2, AGTR1, GYG1, CP, AC093001.2, ENSG00000239408, WDR70P1, TM4SF4, ENSG00000271711, LOC101928105, P2RY12, AADAC, LOC102724289, P2RY1, RAP2B, AC117394.2, SLC33A1, ENSG00000284952, LOC105374174, ENSG00000230457, ENSG00000240875, LINC00880, SHOX2, SMC4,
ARL14, AC131211.1, BCHE, SERPINI1, LRRC31, AC026316.3, SLC2A2, ECT2, NLGN1, NAALADL2, ZMAT3, ZNF639, ACTL6A, DCUN1D1, B3GNT5, KLHL6-AS1, KLHL6, MIR1224, CAMK2N2, RPL4P4, FETUB, ST6GAL1, ENSG00000280270, ENSG00000289331, ENSG00000290021,
AC108681.1, MIR28, ENSG00000223117, LINC02026, ENSG00000232874, HES1, LINC02037, ENSG00000225742, XXYLT1, ACAP2, SDHAP2, ENSG00000260261, ZDHHC19, DYNLT2B, TM4SF19-AS1, ENSG00000272741, TM4SF19, ENSG00000273331, UBXN7-AS1, AC092933.2, PAK2, PIGZ, MELTF-AS1, DLG1-AS1, FYTTD1,
RNU6-821P, ZNF718, ABCA11P, AC139887.1, SPON2, AC078852.2, AC147067.1, LETM1, ENSG00000249006, TNIP2, ENSG00000274693, HTT-AS, RGS12, HGFAC, DOK7, LINC01587, EVC2, MAN2B2, LINC02481, RNA5SP155, LINC00504, CC2D2A, BST1, CLRN2, MED28,
MED28-DT, GBA3, AC093607.1, SOD3, ARAP2, ARAP2-AS1, ENSG00000248227, TMEM156, KLB, LIAS, RPL9, RNU7-11P, ENSG00000271278, ENSG00000231707, ENSG00000250568, ENSG00000205794, RPL37P14, ENSG00000289761, ATP8A1, ENSG00000260519, GNPDA2, COMMD8, LOC107986277, DUTP7, LINC02480,
AC104066.4, SCFD2, ENSG00000250815, ENSG00000251105, PDGFRA, EXOC1, EXOC1-AS1, ENSG00000283156, ENSG00000290817, PPAT, SRP72, NOA1, EPHA5, EPHA5-AS1, ENSG00000162840, ENSG00000289942, LOC101930041, UGT2B7, UGT2B4, SULT1E1, LOC107986208, ALB, RASSF6, CXCL3, SDAD1,
CXCL9, SCARB2, AC034139.1, AC107072.1, ENSG00000233860, ENSG00000270244, AC092674.1, ANXA3, PRDM8, PRKG2-AS1, ENSG00000284516, HNRNPD, ENSG00000272677, ENOPH1, RPL7AP26, TMEM150C, PLAC8, AC104063.1, LOC100419572, HSD17B13, RN7SL681P, SPP1, ABCG2, PPM1K, PPM1K-DT,
SNCA, SNCA-AS1, MTND1P19, PDLIM5, ADH6, ADH1A, ADH1B, ADH1C, BANK1, SLC9B2, CENPE, ENSG00000248740, AC096577.1, SGMS2, LEF1, LEF1-AS1, OSTC, ENSG00000249257, GAR1, GAR1-DT, LRIT3, ENSG00000288685, ANK2, UGT8, NDST3,
FGF2, LINC02615, PCDH10, PCDH10-DT, PABPC4L, NOCT, LOC124900188, ENSG00000145391, ENSG00000249661, GUSBP5, ENSG00000240992, SMAD1, ENSG00000288998, AC097450.1, TMEM184C, ENSG00000251298, PRMT9, ARHGAP10, ENSG00000250357, TMEM154, MND1, AC106865.2, TLR2, GUCY1B1, TDO2,
ENSG00000287226, RXFP1, FNIP2, RAPGEF2, KLHL2, SCGB1D5P, ENSG00000279384, ENSG00000251171, SH3RF1, LINC02275, SAP30, SAP30-DT, AC093849.3, LOC105377543, ENSG00000177822, STOX2, MIR3945HG, MIR4455, AC093824.2, SLC25A4, CFAP97, UFSP2, CFAP96, KLKB1, F11,
AC122719.3, LOC124900931, AC116351.2, SLC12A7, CLPTM1L, ENSG00000286388, ENSG00000279908, NDUFS6, AC026736.1, MED10, ENSG00000287031, LINC02236, RNA5SP176, CFAP90, LINC02226, MIR4458HG, AC091965.1, ENSG00000279755, LINC01513, MIR4637, ANKH, UQCRBP3, ZNF622, ENSG00000289112, MYO10,
LOC646012, RPL36AP21, TMEM183AP2, LINC02160, RNU6-923P, ENSG00000250767, ENSG00000290548, AC025754.1, RAD1, BRIX1, UGT3A1, RANBP3L, ENSG00000289196, FYB1, C9, LOC124900202, CARD6, C6, ENSG00000248668, GHR, TUBAP14, ENSG00000261604, HMGCS1, PAIP1, HCN1,
EMB, PARP8, ENSG00000289056, MOCS2, MOCS2-DT, ARL15, ENSG00000288957, SNX18, ENSG00000280159, ENSG00000287367, CCNO, CCNO-DT, MIR5687, PLPP1, SLC38A9, MAP3K1, ENSG00000250961, RAB3C, DEPDC1B, ENSG00000287434, ZSWIM6, ENSG00000288936, LINC03122, RNF180, NLN,
SGTB, ENSG00000229666, LINC02997, AC010273.3, CCDC125, ENSG00000215006, MARVELD2, GTF2H2C, MCCC2, TMEM171, FOXD1, ANKRA2, UTP15, POC5, F2R, ENSG00000225407, WDR41, AP3B1, HOMER1, CMYA5, AC008434.1, CKMT2, ZCCHC9, CKMT2-AS1, ENSG00000205464,
POLR3G, MBLAC2, ARRDC3, NR2F1, SLF1, KIAA0825, AC025766.1, RHOBTB3, MIR583, AC099509.2, RGMB, FAM174A, FAM174A-DT, ST8SIA4, ENSG00000289912, SLCO4C1, PDZPH1P, TSLP, EPB41L4A-AS3, EPB41L4A-DT, APC, SRP19, ENSG00000249026, TICAM2, ENSG00000249249,
LOC124901048, COMMD10, ENSG00000271918, AC018752.1, ENSG00000250678, SNCAIP-AS3, PPIC, ENSG00000249996, ZNF608, PHAX, SPMIP10, LMNB1, LMNB1-DT, ENSG00000251680, ENSG00000290020, CDC42SE2, ACSL6-AS1, P4HA2, PDLIM4, KIF3A, HSPA4, AC113410.4, SKP1, AC109454.2, PITX1,
AC008406.3, SLC25A48, LECT2, VTRNA2-1, Vault-3, ENSG00000277524, BRD8, KIF20A, CDC23, KDM3B, SLC23A1, ENSG00000249689, ENSG00000286403, CXXC5, RPL36P11, VTRNA1-3, ENSG00000288892, TAF7, ENSG00000288095, DIAPH1-AS1, HDAC3, PCDH1, ENSG00000254099, NDFIP1, ENSG00000289306,
ENSG00000249881, YIPF5, KCTD16, RPL35AP17, ENSG00000239602, DPYSL3, ENSG00000249669, MIR378A, ENSG00000241907, ENSG00000253852, SMIM3, SPARC, MRPL22, SGCD, LSM11, FABP6, SLU7, RARS1, PANK3, DOCK2, LOC100128059, NPM1, MIR3912, LOC105377724, ERGIC1,
ENSG00000253959, ENSG00000289085, AC011333.1, AC091393.2, HK3, MXD3, F12, DOK3, CLK4, ZFP2, ENSG00000249140, MRNIP, MRNIP-DT, TBC1D9B, ENSG00000278965, CNOT6, MIR4638, TRIM41, SNORD95, ENSG00000289842, MYLK4, PXDC1, ENSG00000279368, AL031123.2, AL136361.1,
ENSG00000238221, TFAP2A, GCNT2, GCNT2P1, ELOVL2, AL445430.2, AL022724.2, HIVEP1, EDN1, JARID2, ATXN1, ENSG00000229931, TPMT, KDM1B, CDKAL1, SOX4, GPLD1, ENSG00000288851, ARMH2, AL160400.1, SLC17A3, ENSG00000224447, H3C1, H3C2, H1-2,
H2AC6, H4C4, ENSG00000216331, H1-3, H2AC10P, H2BC10, ENSG00000290789, LOC101928743, ZNF322, H2BC11, H2AC11, H3C10, H2BC15, H2AC15, ENSG00000176933, ZSCAN26, ENSG00000276302, ENSG00000225173, RNU6-930P, ENSG00000204709, ZNF311, LINC01015, ENSG00000229281, ZFP57, HLA-F-AS1,
ENSG00000227758, ENSG00000273340, MCCD1P1, ENSG00000227262, HLA-K, TRIM15, RPP21, AL662873.1, LINC02569, IER3, RN7SL353P, MUC22, HLA-C, ENSG00000288813, HLA-B, ENSG00000271581, MICB, LST1, CYP21A1P, CYP21A2, FKBPL, PBX2, GPSM3, NOTCH4, ENSG00000196301,
TAP1, MIR219A1, RING1, ENSG00000288751, ZBTB22, CUTA, ITPR3, HMGA1, TCP11, MIR7111, TEAD3, STK38, RNU1-88P, MTCH1, TBC1D22B, TMEM217, TMEM217B, RNF8, ZFAND3-DT, DAAM2-AS1, TREML2, TOMM6, BYSL, MED20, ENSG00000288721,
MRPS10, ENSG00000231113, RN7SL403P, ENSG00000220614, EXOSC8P1, LOC124901321, CDC5L, C6orf141, PKHD1, PAQR8, TRAM2, TRAM2-AS1, TMEM14A, GSTA1, RN7SL244P, ENSG00000218261, LINC01564, PHF3, OGFRL1, RIMS1, KCNQ5, CD109, CD109-AS1, SENP6, IRAK1BP1,
ENSG00000235357, TBX18, LINC02535, ENSG00000213204, CFAP206, FUT9, FUT9-DT, GPR63, MMS22L, POPDC1, POPDC1-AS1, ENSG00000289020, LINC02532, RPS24P12, SCML4, FOXO3, ARMC2, RNY3P11, ZBTB24, ZBTB24-DT, SLC22A16, RPF2, SLC16A10, FYN, FYN-DT,
Z99289.2, LAMA4, ENSG00000287933, KPNA5, ENSG00000220139, TBC1D32, GJA1, ENSG00000290064, TPD52L1, LOC102723341, HEY2, CENPW, RNA5SP217, KIAA0408, PTPRK, ENSG00000289190, ARHGAP18, STX7, TAAR4P, VNN1, EYA4, TARID, ENSG00000290029, AL121970.1, ENSG00000213117,
MYB, AL023693.1, PDE7B, PDE7B-AS1, MAP7-AS1, ENSG00000286646, SLC35D3, ENSG00000229922, ARFGEF3, MIR3145, NHSL1, CITED2, ENSG00000237494, HIVEP2, LTV1, AL138916.1, STXBP5-AS1, TAB2, AL078581.4, PCMT1, RAET1E-AS1, RAET1E, IYD, PLEKHG1, AL450344.3,
AL133260.2, IPCEF1, AL355297.2, MIR4466, ZDHHC14, AL117344.2, ENSG00000213073, LOC112267977, LPA, PLG, PACRG-AS1, Z97205.2, AL590302.1, PRR18, LOC107986669, SFT2D1, LOC100289495, RPS6KA2, RNASET2, MIR3939, CEP43, Z94721.1, ENSG00000272980, Z94721.3, ENSG00000146521,
LOC441179, AL009178.3, LINC00242, AL596442.2, ENSG00000227508, LOC285804, LINC03014, LINC03015, LOC105375118, SUN1, ADAP1, AC073957.1, GPR146, MICALL2, ELFN1, NUDT1, MRM2, ENSG00000286192, CHST12, BRAT1, LOC107986760, TTYH3, GNA12, ENSG00000283991, FOXK1,
RNU6-215P, WIPI2, LINC02983, MIR589, ACTB, ENSG00000235944, ENSG00000291099, RAC1, KDELR2, LOC124901582, ZNF316, ENSG00000244167, ICA1, ENSG00000229970, ENSG00000244239, ENSG00000236414, AGMO, MEOX2, ENSG00000236318, HYCC1, KLHL7, ENSG00000230658, CCDC126, FAM221A, AC006026.3,
STK31, ENSG00000289053, LINC02981, SKAP2, HOTAIRM1, ENSG00000276771, HOXA11, HOXA11-AS, ENSG00000273961, AC004549.1, CHN2, PRR15, ENSG00000227014, MIR550A1, MIR550B1, AC008080.2, ENSG00000287651, HERPUD2, HERPUD2-AS1, AOAH, ENSG00000290087, GPR141, ENSG00000290149, TRGV7, POU6F2-AS1,
YAE1-DT, YAE1, RALA, AC004837.4, ENSG00000188185, INHBA-AS1, ENSG00000289403, C7orf25, PSMA2, ENSG00000256646, STK17A, POLR2J4, ENSG00000273432, ENSG00000290872, LINC00957, ENSG00000285596, ENSG00000290758, GCK, YKT6, ZMIZ2, IGFBP3, LINC03211, ZPBP, ENSG00000287521, GRB10,
COBL, ENSG00000223475, PHKG1, LINC02848, AC092634.4, ENSG00000227910, ENSG00000287588, ZNF680, LINC03006, ENSG00000272693, ASL, RNU6-313P, LINC00174, LINC03011, ENSG00000271064, ENSG00000289177, GTF2IRD1P1, SBDS, TYW1, AUTS2, AC211476.2, BUD23, DNAJC30, ENSG00000225969, ABHD11,
CLDN3, CLDN4, METTL27, ELN-AS1, CLIP2, ENSG00000279005, ENSG00000277072, ENSG00000289346, ENSG00000290833, TMEM120A, STYXL1, MDH2, RNU6-863P, SRRM3, SSC4D, ENSG00000273341, PHTF2, TMEM60, GNAI1, SEMA3A, RPL7P30, TMEM243, CROT, TP53TG1, ENSG00000273623,
ENSG00000276185, RUNDC3B, DBF4, SLC25A40, STEAP1, STEAP2-AS1, MTERF1, LOC112267986, GATAD1, FAM133B, PON1, PON2, RNU6-532P, RNU7-188P, SEM1, ASNS, BHLHA15, PTCD1, CPSF4, CYP3A5, AC004522.4, AZGP1, AZGP1P1, MBLAC1, AC073842.2,
LAMTOR4, ENSG00000288976, SAP25, SLC12A9, SLC12A9-AS1, TRIP6, MIR6875, SRRT, UFSP1, ACHE, MUC3A, RN7SKP54, VGF, MOGAT3, CLDN15, AZGP1P2, MYL10, SH2B2, ORAI2, ALKBH4, LRWD1, MIR5090, ENSG00000236848, ORC5, ENSG00000242154,
EFCAB10-AS1, ENSG00000290116, LINC02577, DLD, DNAJB9, THAP5, RNA5SP237, DOCK4, ZNF277, SMIM30, CAV2, CAV1, ENSG00000287829, ARF5, HILPDA, HILPDA-AS1, ENSG00000273184, ENSG00000273270, IRF5, NRF1, AC078846.1, LOC105375501, ENSG00000290319, AC008264.2, AKR1B1,
AGBL3, CNOT4, AKR1D1, ZC3HAV1L, IFT56, UBN2, SLC37A3, DENND2A, NDUFB2-AS1, BRAF, AC004918.4, SSBP1, WEE2-AS1, TRBV12-2, EPHB6, MIR6892, TAS2R62P, AC005229.4, RNY4, ENSG00000244560, LOC155060, ENSG00000288997, RARRES2, ZNF775-AS1, GIMAP1,
GIMAP1-GIMAP5, AOC1, ASB10, ABCF2, ABCF2-H2BK1, AC093726.1, PAXIP1, AC099552.5, LOC105375587, LOC105375589, INSIG1, CNPY1, LOC389602, NOM1, DYNC2I1, ZNF596, ENSG00000223508, AC004908.2, TDRP, AC129915.3, CLN8, KBTBD11-OT1, AC019257.9, KBTBD11, MCPH1,
MCPH1-DT, DEFB1, ENSG00000254367, MFHAS1, ERI1, PPP1R3B, ENSG00000253695, PINX1, NEIL2, FDFT1, FAM86B1, AC145124.1, LONRF1, C8orf48, AC011586.1, MICU3, ENSG00000289225, ENSG00000289145, ENSG00000279271, ENSG00000280453, SLC7A2, RNA5SP256, FGL1, NAT1, PSD3-AS1,
PSD3, SH2D4A, CSGALNACT1, XPO7, NUDT18, BMP1, POLR3D, MIR320A, ENSG00000254064, RHOBTB2, TNFRSF10C, NKX3-1, ADAM28, AC107373.3, DOCK5, BNIP3L, SDAD1P1, ADRA1A, LOC105379340, CLU, MIR6843, ESCO2, PBK, LOC100130612, NUGGC,
EXTL3-AS1, SARAF, AC044849.1, RBPMS, RBPMS-AS1, GSR, NRG1, RNF122, PLPP5, FGFR1, LINC03042, AC016813.1, TCIM, ENSG00000289853, GOLGA7, GINS4, AC009630.2, ANK1, ENSG00000289514, AP3M2, PLAT, VDAC3, ENSG00000254131, RNF170, HOOK3,
ENSG00000290028, RNU6-665P, ENSG00000279881, CLXN, ENSG00000286878, SNAI2, ENSG00000288761, SNTG1, ENSG00000289095, LOC124902078, ATP6V1H, TCEA1, LYPLA1, RPS20, SNORD54, ENSG00000253603, LINC00968, AC104051.1, LINC01602, AC104350.1, NSMAF, TOX, TOX-DT, AC068389.1, TTPA,
RN7SKP135, CYP7B1, AC104232.3, ARMC1, ARFGEF1, ARFGEF1-DT, CPA6, RPL7, AC111149.2, ELOC, LY96, GDAP1, AC103952.1, PKIA-AS1, PKIA, ENSG00000261618, RPS5P5, ZNF704, PAG1, ENSG00000289242, FABP4, SLC10A5, ENSG00000280193, CHMP4C, SNX16,
LINC02235, LRRCC1, WWP1, MIR378D2, FSBP, INTS8, AC068189.1, UQCRB, UQCRB-AS1, MATN2, POP1, RIDA, RPL19P14, COX6C, AC105328.1, AP000424.2, SLEAR, NCALD, DPYS, EMC2, EIF3H, UTP23, AC084114.1, EXT1, SAMD12,
ENSG00000281641, COLEC10, MAL2, DEPTOR, ENSG00000245330, ZHX2, ENSG00000272384, AC104316.2, DERL1, SACK1A-AS1, C8orf76, RNU6-628P, NTAQ1, KLHL38, FER1L6-AS1, TYW2, MTSS1, LINC02912, MIR1207, ENSG00000229140, ENSG00000253720, LOC124902027, ENSG00000283197, LINC02055, LOC105375781,
ENSG00000254197, AC108002.1, LYNX1, ENSG00000291308, LY6S-AS1, MINCR, AC234917.1, PARP10, GRINA, SPATC1, OPLAH, GPAA1, SLC39A4, KIFC2, TMEM276, PPP1R16A, ENSG00000255182, ENSG00000290885, RPL8, MIR6850, ZNF517, DOCK8, ENSG00000224092, CDC37L1, CDC37L1-DT,
RPS3AP54, RN7SL123P, ENSG00000232946, DMAC1, ENSG00000214121, RPL7AP47, PSIP1, CCDC171, LINC03041, PLIN2, ACER2, AL391834.3, MLLT3, HACD4, AL353732.1, MIR31HG, CDKN2B-AS1, ENSG00000277653, ENSG00000284418, ACO1, B4GALT1-AS1, CHMP5, BAG1, LOC105376020, UBE2R2-AS1,
ENSG00000227383, DNAI1, FAM219A, STOML2, ENSG00000287287, LOC101926948, TPM2, AL133410.2, NPR2, SPAG8, RNF38, ENSG00000236156, ENSG00000187988, POLR1E, FRMPD1, ALDH1B1, ENSG00000180071, ENSG00000204860, ENSG00000229273, GLIDR, PGM5P2, LOC100996643, ENSG00000232815, ZNG1E, ZNF658,
PABIR1, APBA1, AL162412.1, SMC5, ENSG00000268364, ENSG00000289159, ENSG00000229814, RNA5SP285, LINC01504, LINC01474, ALDH1A1, C9orf40, NMRK1, OSTF1, PCSK5, GCNT1, GNAQ, PSAT1, FRMD3-AS1, IDNK, KIF27, LOC112268032, DAPK1, SEMA4D, LINC03062,
BX470209.2, LOC101927847, SYK, NFIL3, IARS1, NOL8, FGD3, SUSD3, FAM120A, PHF2, PCAT7, AL353768.2, AL161729.1, AL354861.3, HSD17B3-AS1, ZNF367, AL590705.1, ENSG00000254483, SUGT1P4-STRA6LP, CCDC180, XPA, CORO2A, ANKS6, TGFBR1, STX17,
ENSG00000255145, PLPPR1, ENSG00000230328, BAAT, ALDOB, SMC2, ENSG00000242111, FSD1L, TMEM38B, ZNF462, ENSG00000289987, CTNNAL1, TMEM245, EPB41L4B, SVEP1, LPAR1, GNG10, PTBP3, KIAA1958, ENSG00000230185, SLC31A2, HDHD3, AL162727.1, ENSG00000227482, ORM1,
ORM2, WHRN, DAB2IP, LHX6, PTGS1, RC3H2, ENSG00000229115, LOC613206, SCAI, ENSG00000232630, PBX3, ZNF79, AK1, ST6GALNAC6, AL360268.2, AL360268.1, LCN2, DNM1, ODF2, SPOUT1, KYAT1, PHYHD1, ENSG00000251184, SH3GLB2, IER5L,
ENSG00000224307, ENSG00000179082, AL353803.4, AL391056.2, UBE2V1P4, TOR1B, C9orf78, MIR6855, FNBP1, GPRACR, HMCN2, MIR6856, FIBCD1, POMT1, PRRT1B, RN7SL328P, AK8, SPACA9, MIR548AW, ENSG00000196205, ADAMTS13, CACFD1, ADAMTSL2, RXRA, MIR4669,
AL669970.2, LOC105376314, MRPS2, PIERCE1, ENSG00000238058, LINC02846, DKFZP434A062, EGFL7, RABL6, CCDC183-AS1, AJM1, MAMDC4, AL807752.5, ABCA2, SAPCD2, MAN1B1, TMEM203, NDOR1, CYSRT1, STPG3-AS1, NELFB, GTPBP6, CD99P1, MIR6089, LINC03112,
GYG2, ENSG00000237490, PNPLA4, ENSG00000285679, AC003685.1, SHROOM2, CLCN4, MID1, RNU6-800P, TCEANC, OFD1, TRAPPC2, ASB9, ENSG00000288980, PIGA, VEGFD, PIR, ACE2, ACE2-DT, CA5B, REPS2, SCML1, SH3KBP1, BCLAF3, MBTPS2,
ZFX, ZFX-AS1, PDK3, TAB3, ENSG00000223723, RPGR, OTC, ENSG00000289068, AC092268.2, ENSG00000223714, GPR34, GPR82, ZNF674-AS1, ZNF674, CHST7, SLC9A7, ENSG00000288759, UBA1, CFP, EBP, ENSG00000286268, AC231533.1, GLOD5, OTUD5, RNU6-722P,
ENSG00000288908, TFE3, ENSG00000289245, MAGIX, PLP2, CCDC22, ENSG00000230216, KDM5C, HUWE1, WNK3, MAGED2, MIR4536-2, MAGEH1, MIR4536-1, USP51, ENSG00000288739, FAAH2, AMER1, AL356317.2, MIR223HG, STARD8, SNX12, MED12, GJB1, NONO,
ITGB1BP2, TAF1, HDAC8, ENSG00000285547, PHKA1, RNU6-1044P, TAF9B, APOOL, PABPC5, PABPC5-AS1, SYTL4, CSTF2, TIMM8A, BTK, RPL36A, RPL36A-HNRNPH2, RADX, MORC4, RBM41, ENSG00000289923, NCBP2L, GNG5B, TRPC5, RTL4, IL13RA2,
ASS1P5, KLHL13, ENSG00000227864, NUDT19P6, XIAP, SASH3, ZDHHC9, UTP14A, BCORL1, ZNF280C, ENSG00000225046, RBMX2, ENOX2, OR5BH1P, MOSPD1, SMIM10, RTL8C, INTS6L, INTS6L-AS1, HTATSF1, RBMX, F9, FMR1, FMR1-AS1, ENSG00000274086,
EOLA1, ENSG00000241489, EOLA1-DT, VMA21, AF274853.1, GABRE, ENSG00000260081, DUSP9, ABCD1, PLXNB3, L1CAM, TMEM187, FLNA, GDI1, FAM3A, G6PD, DKC1, ENSG00000288258, BRCC3, MTCP1, VBP1, WASH6P, ZFY, ENSG00000250575, MTND2P28,
MTND1P23, FAM41C, NOC2L, KLHL17, ENSG00000217801, AL645608.8, C1orf159, MXRA8, ENSG00000238164, MMEL1, TTC34, MIR4251, ENSG00000227589, ENSG00000285629, HES3, RPL37P9, RNU1-8P, Z98884.1, TNFRSF9, RNU1-7P, ENSG00000232912, AL928921.1, PIK3CD-AS1, CTNNBIP1-AS1, DFFA,
EXOSC10, ENSG00000230337, ANGPTL7, DISP3, RPL23AP89, TNFRSF8, ENSG00000226166, RNA5SP41, AL357873.1, AL031293.1, FHAD1, FBLIM1, FAM131C, MFAP2, ENSG00000288636, PADI2, LINC02783, PADI4, RCC2-AS1, ENSG00000225387, ENSG00000226396, RNF186, OTUD3, PLA2G2E, FAM43B,
CDA, KIF17, LINC02596, ENSG00000231978, ENSG00000285794, C1QC, C1QB, MIR4253, ASAP3, ENSG00000289835, FUCA1, H3P1, MYOM3, LINC02800, NCMAP, ENSG00000264443, TMEM50A, RHCE, MACO1, AL020996.3, STMN1, MIR3917, CD52, MIR1976, LOC124904769,
ZDHHC18, ENSG00000225990, SYTL1, ENSG00000231207, AHDC1, AL445490.1, PPP1R8, ENSG00000286433, ENSG00000228943, ENSG00000289576, DNAJC8, RAB42, AL009181.1, RPL27P4, AC092265.1, AL137857.1, RN7SL371P, ENSG00000237329, ENSG00000284543, AL136115.2, IQCC, ENSG00000224066, DCDC2B, FAM167B, MARCKSL1,
ZBTB8A, AC114489.1, TMEM54, AL031602.2, ENSG00000278966, AZIN2, AL513327.1, TMEM35B, ENSG00000284773, ZMYM4, TFAP2E-AS1, CFAP97P1, AL591845.1, LSM10, CSF3R, AL596257.1, SNIP1, MANEAL, POU3F1, MIR3659HG, ENSG00000235549, BMP8A, PPIEL, HEYL, PPIE,
MIR30C1, ENSG00000204060, EDN2, HIVEP3, SLC6A9, RNF220, RNU5D-1, KIF2C, TMEM275, CYP4A44P, ENSG00000290081, RPL21P25, ELAVL4, ELAVL4-AS1, TTC39A, AL050343.2, RNA5SP48, TXNDC12, BTF3L4, ZYG11B, ENSG00000265815, LRP8, ENSG00000225675, ENSG00000230138, IFT25,
LRRC42, MRPL37, ACOT11, TTC4, PARS2, ENSG00000237453, TTC22, AL603840.1, PRKAA2, DAB1, AL445193.2, AL136985.2, ENSG00000228121, LOC101926964, AC099791.4, ENSG00000270549, LINC00466, CACHD1, ENSG00000234496, ENSG00000231622, DEPDC1, DEPDC1-AS1, AL117353.1, AL353771.1, PTGER3,
NEGR1, LINC01360, ENSG00000224493, MSH4, AC092813.2, ST6GALNAC5, AK5, RNU7-8P, GIPC2, RNA5SP22, PTGFR, RPL10AP4, AC104454.2, DNASE2B, ENSG00000289881, SSX2IP, MCOLN2, C1orf52, CLCA4-AS1, ENSG00000286758, LRRC8D, ENSG00000272931, AL161797.1, HFM1, EPHX4,
ENSG00000289483, RPAP2, GLMN, H3P3, ENSG00000223896, ARHGAP29-AS1, LOC124905716, TLCD4, TLCD4-RWDD3, AC092802.3, ENSG00000230434, PTBP2, RPL26P9, AC104457.2, GPR88, SLC30A7, AC093157.2, LOC101928334, ENSG00000289612, WDR47, CFAP276, SARS1, PSRC1, SYPL2, AL355310.3,
GSTM3, EPS8L3, AL450468.1, STRIP1, KCNA2, RNU6-792P, KCND3-IT1, CTTNBP2NL, RNU7-70P, TAFA3, AL390242.1, RPS19P2, MAGI3, AL591742.2, ENSG00000225650, ENSG00000233730, LOC112268234, CASQ2, AL136376.1, CD101, MIR942, ENSG00000224238, HSD3BP2, NOTCH2P1, NBPF8,
LINC02798, RNVU1-23, AC239800.2, NBPF15, RNVU1-2A, RNVU1-28, LINC01145, MIR6736, ENSG00000244619, ITGA10, LIX1L, POLR3GL, ANKRD34A, ENSG00000291242, FMO5, AC241644.3, GPHRB, RNVU1-22, ENSG00000235988, RNVU1-2, MIR6077, PDE4DIP, ENSG00000274265, ENSG00000289614, ENSG00000206828,
LINC00869, LOC124904411, RPL6P31, PLEKHO1, RPRD2, ECM1, RPS27AP6, PSMD4, CELF3, THEM4, LCE3A, PGLYRP3, S100A12, S100A8, S100A5, S100A13, SNAPIN, NPR1, MIR6737, AL358472.4, ENSG00000287064, KCNN3, PYGO2, ENSG00000271380, EFNA1,
GBA1LP, ENTREP3, AL353807.2, ENSG00000287839, SEMA4A, PMF1, PMF1-BGLAP, BGLAP, IQGAP3, AL365181.3, AL590666.3, ETV3L, ENSG00000286005, FCRL3-AS1, ENSG00000226520, ENSG00000227295, AL138899.1, CD1C, MNDA, RNA5SP60, ENSG00000231100, APCS, FCRL6, SLAMF8, SNHG28,
LOC124904434, LINC01133, IGSF8, SLAMF7, LY9, CD244, TSTD1, ENSG00000270149, KLHDC9, UFC1, USP21, AL590714.1, TOMM40L, PCP4L1, FCGR2A, C1orf226, UQCRBP2, UAP1, DDR2, RGS4, RGS5-AS1, PBX1-AS1, PRELID1P7, ALDH9A1, ENSG00000215838,
UCK2, FAM78B, TADA1, CREG1, MPZL1, Z99943.1, ENSG00000250762, SFT2D2, LINC00970, LOC101928596, ENSG00000285622, ENSG00000289466, BLZF1, NME7, F5, SELP, RN7SL333P, ENSG00000213060, ENSG00000227177, ENSG00000270084, ENSG00000224968, CRYZL2P, RASAL2, RPS24P5, AL390718.1,
QSOX1, XPR1, ENSG00000289573, LINC00272, LINC01686, COLGALT2, RNU7-183P, HMCN1, LOC107985241, CFHR2, C1orf53, AC104461.1, ENSG00000286600, SHISA4, ENSG00000232296, ARL8A, PTPN7, RNU6-89P, ENSG00000231547, PPFIA4, ENSG00000224671, LINC01353, FMOD, PRELP, LAX1,
ENSG00000223505, ENSG00000237379, LOC105371689, REN, AL512306.3, NFASC, TMCC2, ENSG00000225063, MIR135B, RAB29, AC119673.1, SLC41A1, ENSG00000286619, RHEX, ENSG00000285417, IKBKE, DYRK3, DYRK3-AS1, IL19, C1orf116, PFKFB2, CR1, PLXNA2, HSD11B1, AL034351.3,
ENSG00000283952, TRAF5, ENSG00000233626, ENSG00000237980, BATF3, ENSG00000235182, AC011700.1, PTPN14, ESRRG, AC096642.1, ENSG00000228536, MARK1, C1orf115, LINC02817, ENSG00000228437, AL513314.1, HHIPL2, CCDC185, AL596330.2, ENSG00000229400, AL591895.1, TMEM63A, LINC01703, ENSG00000270598, MIXL1,
LIN9, ENSG00000289348, ITPKB, RPS18P3, ENSG00000224566, GUK1, GJC2, OBSCN-AS1, LOC101927401, TRIM11-AS1, H2AC25, H2BC26, RNA5S17, RNA5SP18, RN7SKP276, LINC01736, CAPN9-AS1, C1orf198, ENSG00000223393, MIR1182, SPRTN, EXOC8, KCNK1, ENSG00000289305, SLC35F3,
AL355472.2, LINC01354, RPL23AP23, MIR1537, HEATR1, RNU6-725P, CHRM3-AS2, AL358176.4, OPN3, CHML, AL133390.1, ENSG00000213026, ENSG00000279774, RN7SL148P, AL590483.2, KIF26B, ENSG00000230813, ENSG00000235021, ENSG00000227953, ENSG00000252011, ENSG00000286747, FGFR3P6, ENSG00000290683, OR2W5, TRIM58
